# protein ubiquitination

Organism: Homo sapiens
Source: Harmonizome dataset GO Biological Process Annotations 2015
Set type: biological process

The process in which one or more ubiquitin groups are added to a protein. (Gene Ontology, GO_0016567)

Genes (541):
AKT1, AKTIP, AMFR, ANAPC1, ANAPC10, ANAPC11, ANAPC13, ANAPC16, ANAPC2, ANAPC4, ANAPC5, ANAPC7, AREL1, ARIH1, ARIH2, ARRB1, ARRB2, ASB1, ASB10, ASB11, ASB12, ASB13, ASB14, ASB15, ASB16,
ASB17, ASB18, ASB2, ASB4, ASB5, ASB6, ASB7, ASB8, ASB9, ATG3, ATG7, AXIN1, BARD1, BCL2, BCOR, BFAR, BIRC2, BIRC3, BIRC5, BIRC6, BIRC7, BIRC8, BLMH, BRAP, BRCA1,
BTBD1, BTRC, CAND1, CAND2, CBFB, CBL, CBLB, CBLC, CBLL1, CBLL2, CBX8, CCNB1IP1, CCNF, CDC16, CDC20, CDC23, CDC26, CDC27, CDC34, CDC73, CDCA3, CHFR, CISH, CNOT4, COP1,
CRBN, CTR9, CUL1, CUL2, CUL3, CUL4A, CUL4B, CUL5, CUL7, CUL9, DCAF1, DCAF10, DCAF11, DCAF12, DCAF13, DCAF15, DCAF16, DCAF17, DCAF4, DCAF5, DCAF6, DCAF7, DCAF8, DDB1, DDB2,
DTL, DTX1, DTX2, DTX3, DTX3L, DTX4, DZIP3, E4F1, ELOB, ENC1, ERCC8, FANCF, FANCL, FBXL12, FBXL14, FBXL15, FBXL2, FBXL21P, FBXL22, FBXL3, FBXL5, FBXL6, FBXL7, FBXO10, FBXO11,
FBXO2, FBXO21, FBXO22, FBXO24, FBXO25, FBXO3, FBXO30, FBXO31, FBXO32, FBXO33, FBXO4, FBXO40, FBXO43, FBXO45, FBXO6, FBXO7, FBXO9, FBXW11, FBXW2, FBXW5, FBXW7, FBXW8, FEM1A, FEM1B, FEM1C,
FZR1, G2E3, GAN, HACE1, HDAC6, HECTD1, HECTD2, HECTD3, HECW1, HECW2, HERC1, HERC2, HERC3, HERC4, HERC5, HERC6, HLTF, HUWE1, IRAK1, ITCH, KBTBD13, KCTD10, KCTD11, KCTD13, KDM2B,
KEAP1, KLHL10, KLHL12, KLHL13, KLHL15, KLHL17, KLHL2, KLHL20, KLHL21, KLHL22, KLHL25, KLHL3, KLHL36, KLHL41, KLHL42, KLHL7, KLHL8, KLHL9, LEO1, LMO7, LNPEP, LNX1, LRR1, LRRC41, LRSAM1,
LTN1, MALT1, MARCHF1, MARCHF10, MARCHF11, MARCHF2, MARCHF3, MARCHF4, MARCHF5, MARCHF6, MARCHF7, MARCHF8, MARCHF9, MDM2, MED8, MGRN1, MIB1, MIB2, MID2, MKRN1, MKRN2, MKRN3, MUL1, MYCBP2, MYLIP,
NAIP, NEDD4, NEDD4L, NEURL1, NEURL1B, NEURL2, NEURL3, NEUROD2, NFE2L2, NHLRC1, NLRC4, NPEPPS, NSMCE1, NUB1, OS9, PAF1, PAX6, PCGF1, PCGF2, PCNP, PDZD4, PDZRN3, PDZRN4, PELI1, PELI2,
PELI3, PHC1, PINK1, PJA1, PJA2, PLK1, PPIL2, PRKCQ, PRKN, PRPF19, PSMA1, PSMA2, PSMA3, PSMA4, PSMA5, PSMA6, PSMA7, PSMA8, PSMB1, PSMB10, PSMB11, PSMB2, PSMB3, PSMB4, PSMB5,
PSMB6, PSMB7, PSMB8, PSMB9, PSMC1, PSMC2, PSMC3, PSMC4, PSMC5, PSMC6, PSMD1, PSMD10, PSMD11, PSMD12, PSMD13, PSMD14, PSMD2, PSMD3, PSMD4, PSMD5, PSMD6, PSMD7, PSMD8, PSMD9, PSME1,
PSME2, PSME3, PSME4, PSMF1, RAB40A, RAB40AL, RAB40B, RAB40C, RABGEF1, RAD18, RAG1, RBBP6, RBCK1, RBX1, RC3H1, RC3H2, RCHY1, RFFL, RFWD3, RING1, RLIM, RNF10, RNF103, RNF11, RNF111,
RNF114, RNF115, RNF121, RNF123, RNF125, RNF126, RNF128, RNF13, RNF130, RNF133, RNF135, RNF138, RNF139, RNF14, RNF141, RNF144A, RNF144B, RNF146, RNF149, RNF151, RNF152, RNF167, RNF168, RNF169, RNF170,
RNF175, RNF180, RNF181, RNF182, RNF185, RNF187, RNF19A, RNF19B, RNF2, RNF20, RNF208, RNF213, RNF216, RNF217, RNF220, RNF25, RNF31, RNF34, RNF38, RNF4, RNF40, RNF41, RNF43, RNF5, RNF6,
RNF7, RNF8, RPS27A, RUSC1, RYBP, SAE1, SASH1, SH3RF1, SH3RF2, SHARPIN, SHPRH, SIAH1, SIAH2, SIRT1, SKP1, SKP2, SMURF1, SMURF2, SOCS1, SOCS2, SOCS3, SOCS4, SOCS5, SOCS6, SOCS7,
SPOP, SPOPL, SPSB1, SPSB2, SPSB3, SPSB4, STUB1, SUZ12, SYVN1, TMEM129, TNFAIP1, TNFAIP3, TNKS, TNKS2, TOPORS, TPP2, TRAF2, TRAF3, TRAF4, TRAF5, TRAF6, TRAF7, TRAIP, TRIM11, TRIM13,
TRIM17, TRIM2, TRIM21, TRIM22, TRIM23, TRIM24, TRIM25, TRIM27, TRIM28, TRIM3, TRIM31, TRIM32, TRIM33, TRIM36, TRIM37, TRIM38, TRIM39, TRIM4, TRIM41, TRIM5, TRIM56, TRIM58, TRIM62, TRIM63, TRIM68,
TRIM69, TRIM71, TRIM8, TRIM9, TRIML1, TRIML2, TRIP12, TRPC4AP, TSPAN17, TTC3, TULP4, UBA1, UBA52, UBA6, UBA7, UBAC1, UBB, UBC, UBD, UBE2A, UBE2B, UBE2C, UBE2D1, UBE2D2, UBE2D3,
UBE2D4, UBE2E1, UBE2E2, UBE2E3, UBE2F, UBE2G1, UBE2G2, UBE2H, UBE2I, UBE2J1, UBE2J2, UBE2K, UBE2L3, UBE2L6, UBE2M, UBE2N, UBE2NL, UBE2O, UBE2Q1, UBE2Q2, UBE2QL1, UBE2R2, UBE2S, UBE2T, UBE2U,
UBE2V2, UBE2W, UBE2Z, UBE3A, UBE3B, UBE3C, UBE3D, UBE4A, UBE4B, UBOX5, UBR1, UBR2, UBR3, UBR4, UBR5, UBR7, UHRF1, UHRF2, UNKL, USP22, UVSSA, VCP, VCPIP1, VHL, WAC,
WDSUB1, WDTC1, WSB1, WSB2, WWP1, WWP2, WWTR1, XIAP, ZBTB16, ZC3HC1, ZER1, ZFP91, ZNRF1, ZNRF2, ZNRF3, ZSWIM2

Link: http://amigo.geneontology.org/amigo/term/GO:0016567
